Organism: Homo sapiens
Source: Human Phenotype Ontology gene annotations

Genes with this phenotype in their diseases (3):
- ADAM17 (ADAM metallopeptidase domain 17): inflammatory skin and bowel disease, neonatal, 1 (OMIM:614328, 2/2)
- MBTPS2 (membrane bound transcription factor peptidase, site 2): IFAP syndrome 1, with or without BRESHECK syndrome (OMIM:308205, 1/13)
- SLC39A4 (solute carrier family 39 member 4): acrodermatitis enteropathica (OMIM:201100, 2/2)

Phenotype: Perianal erythema
Erythema (Redness of the skin caused by hyperemia of the capillaries in the lower layers of the skin) localized to the region surrounding the anus.
Identifier: HP:0033195
Parent terms: is a Erythema
